# 7-methylguanosine mRNA capping

Organism: Sus scrofa
Source: Gene Ontology annotations
Aspect: biological process
Evidence codes: IBA biological aspect of ancestor; IEA electronic annotation

The sequence of enzymatic reactions by which the mRNA 5' cap structure, an inverted 7-methylguanosine linked via a 5'-5' triphosphate bridge (m7G(5')ppp(5')X) to the first transcribed residue, is added to a nascent transcript. Additional methylation can occur on the ribose sugars of the first and second nucleotides adjacent to the m7G nRNA cap. These methylations are often referred to as N6,2'-O-dimethyladenosine (m6,2A) and N6,2'-O-dimethylguanosine (m6,2G), respectively.

Genes annotated directly (6):
- RNGTT (RNA guanylyltransferase and 5'-phosphatase): involved in, IEA; IBA
- RAMAC (RNA guanine-7 methyltransferase activating subunit): involved in, IBA
- NCBP1 (nuclear cap binding protein subunit 1): involved in, IEA
- CMTR1 (cap methyltransferase 1): involved in, IBA; IEA
- RNMT (RNA guanine-7 methyltransferase): involved in, IEA; IBA
- CMTR2 (cap methyltransferase 2): involved in, IBA; IEA

Identifier: GO:0006370
Synonyms: 5' mRNA capping; 5'-end mRNA processing; mRNA capping
Parent terms: is a mRNA processing; is a 7-methylguanosine RNA capping
